GO term: postsynaptic early endosome
Species: Sus scrofa
Database: Gene Ontology annotations
Description: An early endosome of the postsynapse. It acts as the major sorting station on the endocytic pathway, targeting neurotransmitter receptors for degregation or recycling.
Identifier: GO:0098842
Parent terms: is a early endosome; is a postsynaptic endosome
Child terms with annotated genes: postsynaptic early endosome membrane (1)
Aspect: cellular component
Evidence codes: IEA electronic annotation

Genes annotated directly (2):
- SNX6 (sorting nexin 6): is active in, IEA
- VPS26B (VPS26 retromer complex component B): is active in, IEA

Further genes annotated to more specific terms (1):
- GRIPAP1 (GRIP1 associated protein 1)
